encapsulation of foreign target
Drosophila melanogaster, Gene Ontology annotations

Events resulting in the formation of a multilayered cellular sheath surrounding an invader and thus preventing its development. This defense mechanism is often seen in insects in response to nematodes or parasitoids, which are too large to be phagocytosed by individual hemocytes. In some organisms the capsule is blackened due to melanization.

Identifier: GO:0035010
Parent terms: is a immune effector process
Child terms with annotated genes: melanotic encapsulation of foreign target (31)
Aspect: biological process
Evidence codes: IDA direct assay; IMP mutant phenotype; TAS traceable author statement

Genes annotated directly (13):
- alpha-Man-IIa (alpha-Mannosidase class II a): involved in, IMP PMID:22829770
- alpha-Man-IIb (alpha-Mannosidase class II b): involved in, IMP PMID:22829770
- Cdc42 (Cell division cycle 42): involved in, IMP PMID:22634526
- He (Hemese): involved in, TAS PMID:14602069
- lectin-37Da (lectin-37Da): involved in, IDA PMID:17287021
- lectin-37Db (lectin-37Db): involved in, IDA PMID:17287021
- Mgat1 (Mannosyl (alpha-1,3-)-glycoprotein beta-1,2-N-acetylglucosaminyltransferase): involved in, IMP PMID:22829770
- OstDelta (Oligosaccharide transferase Delta subunit): involved in, IMP PMID:22829770
- Ostgamma (Oligosaccharide transferase gamma subunit): involved in, IMP PMID:22829770
- Rac1 (Rac1): involved in, IMP PMID:22634526
- Rac2 (Rac2): involved in, IMP PMID:16098145; IMP PMID:22634526
- TM9SF4 (Transmembrane 9 superfamily protein member 4): involved in, IMP PMID:18796536
- Zir (Zizimin-related): involved in, IMP PMID:22634526

Further genes annotated to more specific terms (27):
Nrg, Eph, PPO2, DCX-EMAP, Dhc64C, dia, RhoGEF3, Als2, Elp6, Exn, Eb1, Ephrin, LanA, Itgbn, aPKC, PPO3, Cdk5alpha, Flo2, RhoBTB, RhoL, DCTN1-p150, PPO1, Cdk5, Spn27A, Shc,
Pten, Vav
